Gene set: icam2
Species: Homo sapiens
Database: Harmonizome dataset GeneRIF Biological Term Annotations
Description: intercellular adhesion molecule 2. The protein encoded by this gene is a member of the intercellular adhesion molecule (ICAM) family. All ICAM proteins are type I transmembrane glycoproteins, contain 2-9 immunoglobulin-like C2-type domains, and bind to the leukocyte adhesion LFA-1 protein. This protein may play a role in lymphocyte recirculation by blocking LFA-1-dependent cell adhesion. It mediates adhesive interactions important for antigen-specific immune response, NK-cell mediated clearance, lymphocyte recirculation, and other cellular interactions important for immune response and surveillance. Several transcript variants encoding the same protein have been found for this gene. [provided by RefSeq, Jul 2008] (NCBI Entrez Gene Database, 3384)
Set type: biological term
Association: gene-biological term associations from literature-supported statements describing functions of genes
Measurement: association by literature curation

Genes (11):
- CXCL17 (C-X-C motif chemokine ligand 17)
- CALR (calreticulin)
- ICAM1 (intercellular adhesion molecule 1)
- LAMP2 (lysosome associated membrane protein 2)
- ICAM2 (intercellular adhesion molecule 2)
- CD209 (CD209 molecule)
- LAMP1 (lysosome associated membrane protein 1)
- ACTN1 (actinin alpha 1)
- MIR125B1 (microRNA 125b-1)
- CANX (calnexin)
- ICAM3 (intercellular adhesion molecule 3)
